# BACH1-IT3

Organism: Homo sapiens
Source: Enrichr library lncHUB lncRNA Co-Expression
Set type: genes whose expression correlates most with the named gene across public RNA-seq samples
Resource: https://amp.pharm.mssm.edu/lnchub/

Genes (100):
ADAM20, AGO3, ALMS1, ANKAR, ANKRD36, ANKRD36B, ANKRD36C, ANKRD44, ANKRD61, ARID1B, ARL17A, ATAD2B, ATM, BAZ2B, BDP1, BIRC6, BRWD1, BTBD18, C11orf65, CCDC7, CD160, DMXL2, EBLN2, GCNT7, GDAP2,
GJA9, GPR18, GPR52, HAPSTR1, HELB, HELZ, HMBOX1, INO80D, JMJD1C, KMT2C, LCOR, LDHAL6B, LRRC37A, MAP3K2, MBD5, MYSM1, N4BP2L2, NAIP, NBPF19, NEBL, NFAT5, NKTR, NOTCH2NLA, NUTM2G, OCLM,
OR1L6, PHC3, PHIP, POU5F2, RASA2, RBM15, RC3H1, REL, SHPRH, SLC60A2, SMG1, SPATA31G1, SPDYE1, SPDYE16, SPDYE2, SPDYE21, SPDYE2B, SPDYE5, SPDYE6, SUMO4, TAS2R13, TAS2R19, TAS2R20, TAS2R3, TAS2R30,
TAS2R31, TAS2R4, TAS2R43, TAS2R46, TAS2R50, TET2, TMPPE, TNRC6B, TSSK4, TYW5, UBN2, USF3, USP34, VPS13B, VPS13C, WDPCP, ZBTB37, ZNF124, ZNF451, ZNF460, ZNF518A, ZNF782, ZNF808, ZNF81, ZNF852
